ZNF75D (Homo sapiens): relations recorded in curated interaction databases

ZNF75D interacts with ARHGAP24 (BioGRID) [PMID 36168627].